GO0042136 neurotransmitter biosynthetic process
Rattus norvegicus, miEAA, miRWalk GO mature

microRNAs (2):
rno-let-7d-5p, rno-miR-23a-3p
